Allochromatium vinosum: curated Gene Ontology annotations
Source: UniProt-GOA
Evidence codes: IDA direct assay; IGI genetic interaction; IPI physical interaction; ISS sequence or structural similarity

electron transfer activity (molecular function, GO:0009055)
- soxA (L-cysteine S-thiosulfotransferase subunit SoxA): enables, IGI with UniProtKB:Q1W3E5 PMID:16995898

heme binding (molecular function, GO:0020037)
- soxA: enables, IDA PMID:16995898

iron ion binding (molecular function, GO:0005506)
- soxA: enables, IDA PMID:16995898

oxidoreductase activity (molecular function, GO:0016491)
- soxA: enables, IGI with UniProtKB:Q1W3E5 PMID:16995898

oxidoreductase activity, acting on a sulfur group of donors, cytochrome as acceptor (molecular function, GO:0016669)
- soxA: enables, IGI with UniProtKB:Q1W3E5 PMID:16995898

protein binding (molecular function, GO:0005515)
- soxA: enables, IPI with UniProtKB:Q1W3E5 PMID:16995898

protein heterodimerization activity (molecular function, GO:0046982)
- soxA: enables, IPI with UniProtKB:Q1W3E5 PMID:16995898
- soxX (Cytochrome c domain-containing protein): enables, IPI with UniProtKB:Q1W3E4 PMID:16995898

sulfur oxidation (biological process, GO:0019417)
- soxA: involved in, IGI with UniProtKB:Q1W3E5 PMID:16995898

cytochrome complex (cellular component, GO:0070069)
- soxA: part of, IDA PMID:16995898

periplasmic space (cellular component, GO:0042597)
- soxA: located in, ISS
